erf3
Homo sapiens, Harmonizome dataset GeneRIF Biological Term Annotations

Set type: biological term
Association: gene-biological term associations from literature-supported statements describing functions of genes
Measurement: association by literature curation

Genes (9):
- GSPT1 (G1 to S phase transition 1)
- CASP3 (caspase 3)
- CDKN2A (cyclin dependent kinase inhibitor 2A)
- GSPT2 (G1 to S phase transition 2)
- NEWENTRY
- ETF1 (eukaryotic translation termination factor 1)
- PABPC1 (poly(A) binding protein cytoplasmic 1)
- HBS1L (HBS1 like translational GTPase)
- ZFP36L1 (ZFP36 like 1 zinc finger CCCH-type)
